GO term: purine nucleotide transmembrane transporter activity
Species: Mus musculus
Database: Gene Ontology annotations
Description: Enables the transfer of a purine nucleotide, any compound consisting of a purine nucleoside esterified with (ortho)phosphate, from one side of a membrane to the other.
Identifier: GO:0015216
Parent terms: is a nucleotide transmembrane transporter activity
Child terms with annotated genes: adenine nucleotide transmembrane transporter activity (21); guanine nucleotide transmembrane transporter activity (6); purine ribonucleotide transmembrane transporter activity (20); purine nucleotide uniporter activity (1)
Aspect: molecular function
Evidence codes: IEA electronic annotation; ISO sequence orthology

Genes annotated directly (2):
- Abcc4 (ATP-binding cassette, sub-family C member 4): enables, IEA; ISO
- Abcc5 (ATP-binding cassette, sub-family C member 5): enables, IEA; ISO

Further genes annotated to more specific terms (21):
Ank Lrrc8a Panx1 Slc17a9 Slc19a1 Slc25a17 Slc25a23 Slc25a24 Slc25a25 Slc25a31 Slc25a4 Slc25a41 Slc25a42 Slc25a47 Slc25a5 Slc25a51 Slc25a53 Slc35b1 Slc35b2 Slc35b3 Slc46a2
